GO term: positive regulation of complement activation, classical pathway
Species: Macaca mulatta
Database: Gene Ontology annotations
Description: Any process that activates or increases the frequency, rate or extent of complement activation by the classical pathway.
Identifier: GO:0045960
Synonyms: positive regulation of complement cascade, classical pathway; up regulation of complement activation, classical pathway; up-regulation of complement activation, classical pathway; upregulation of complement activation, classical pathway
Parent terms: is a positive regulation of humoral immune response mediated by circulating immunoglobulin; is a regulation of complement activation, classical pathway; is a positive regulation of complement activation
Regulates: positively regulates complement activation, classical pathway
Aspect: biological process
Evidence codes: IEA electronic annotation

Genes annotated directly (1):
- TREM2 (triggering receptor expressed on myeloid cells 2): involved in, IEA
